Organism: Homo sapiens
Source: ChEA3 tissue library, liver
Content: genes co-expressed with the factor in samples of this tissue

Co-expressed genes (300):
LUZP6, TMEM240, LYARP1, RP11-130L8.3, TMPRSS5, GPR3, PITX3, RP13-608F4.5, KCNK7, SPDYE17, AC004019.10, CRYBA1, STK32C, RP11-895M11.2, RP11-351O1.3, AC108463.2, ARTN, TMSB4XP1, RP11-420L9.2, GGTLC1, CATSPERQ, HNRNPA1P3, OR52B3P, DNAI7, RP11-392E22.3,
RP4-706A16.3, RP11-565J7.1, AC108448.2, RPL39P34, RAB41, GNL1, ZNF653, RPS26P8, AP000349.1, AP000349.2, ZCCHC3, TREX2, RP11-700P18.2, DNASE2B, OR4F8P, LL0XNC01-240C2.1, HRAS, PHF5A, HMGA1P5, RP11-26H16.4, FTH1P27, RP11-146F11.2, UBE2V1P11, RP11-63K6.4, STX5,
AC079325.5, DHRS4L1, RP11-152F13.10, CTD-2124B8.2, UTF1, ETV1, ROM1, GLMN, PRRT1, RP11-27I1.6, CTC-360J11.4, BCAS2P1, MRRFP1, CTD-2349B8.1, CH17-124M20.1, PTGES3P1, EIF4BP4, LDHAL6DP, RPL3P13, RPF1, KRTAP5-1, RP11-51L5.2, RP11-530A18.1, RP11-419N10.5, RP11-57C19.6,
RPL5P21, AC009474.2, SLC37A3, AC006026.1, EIF5AP4, RP13-228J13.5, TCF15, ESX1, SOX15, RNF126P1, NHLH1, OR1F12P, RP11-585F1.8, ADM5, SAP18P3, AC079741.2, HNRNPA1P63, RPSAP61, RPL5P28, RP11-746M1.8, DBIP2, H2AZP5, EEF1B2P3, RP11-139K1.2, TPT1P6,
RP5-849H19.2, PHB1P19, U51561.1, STRA8, LDB3, RP11-20O24.4, GZF1, RP11-80N2.2, CNN2P9, ARMC2, XXYLT1, ZFP69B, KRTAP5-5, CHMP4B, CLDN9, ARX, DCLRE1CP1, MTND1P22, RP11-1281K21.3, PHB1P5, ZNF821, RBM22, RP11-241K18.2, BTNL2, KRT18P50,
RP11-927P21.8, PPP1R2P6, C6orf52, RP11-1070B7.2, BRAFP1, CFAP73, TSSC4, KCNK13, ZDHHC5, IFT54, DGKZP1, RP11-707O23.5, AC092610.12, CLP1, DMRTC1, RPL5P27, YKT6, DDX20, CTA-963H5.5, H2AZP6, POLR3F, RP5-1052I5.2, VPS37C, RP11-147K6.1, RP11-79D8.2,
ATP5MGL, RPL23AP41, RP11-428P16.2, RP11-157L3.11, ZKSCAN8P2, MTND3P21, B3GNT9, RP11-386I14.2, LRRC56, AC006335.11, LRRC59, LIMK1, TBC1D20, ZNF425, KLHL17, RPL3P4, TAS2R4, SGCA, NLRP9, PHKA1P1, BCL7B, CABCOCO1, CTU2, RP11-458F8.1, RPLP1P11,
BORCS8-MEF2B, RPL23AP61, C22orf23, TXNP5, SYNDIG1, ELOCP19, RP11-481H12.1, SMARCAL1, INPP5A, CCDC86, CTB-47B8.1, CCDC137, ATF4P3, CHPF2, DNAJC8P1, CFAP61, SETP2, POLR3H, NPIPA5, MAP2K4P1, FREY1, AC006195.2, RP11-97O12.3, GEMIN8P4, RP11-434D2.10,
RP11-68I18.2, AC083899.3, GJC2, RP11-440D17.2, RPS26P45, RP11-730A19.7, ELOA3BP, RPL4P6, CPNE2, TMEM59L, CTD-2510F5.6, ACTR1A, KRT126P, RPRML, RPL7AP66, MRTFA, BYSL, RPEP4, EXOG, RP11-31H5.1, RP11-577H5.1, ZNHIT6, RP11-46A10.6, RP11-585F1.6, RP11-96F8.1,
CCDC74B, RP11-357K9.2, RP11-241F15.7, IGLJ1, DPF1, GOT2P5, YIPF2, ATF4, RP11-72M10.4, RP11-384C12.1, RP11-168A11.4, SH2D5, MAP3K12, ATAD3B, DEFT1P, ACR, ZNF416, SLC35G5, FAAP24, BSND, BRMS1, RP11-259G18.1, ARSFP1, GAPDHP52, ARFGAP1,
RP11-346I3.2, GRIN2C, OPN1SW, TRBV4-1, CD2BP2, RP11-618M23.1, RP11-216L13.21, CFAP144, RP11-34P13.15, ATP5MC2P4, FUNDC2P4, KRT37, RP11-241F15.9, RP11-652G5.2, RP1-228P16.1, VSX1, RP11-142L1.3, RP1-267D11.1, FAM89B, RPF2P1, KAT5, CLSTN1, RPL12P4, DUX4L50, TTLL11,
LCE2C, RP11-3B7.7, RP1-152L7.8, NDUFA3P4, RP11-163O19.8, RPL5P12, AC006539.6, POP1, TBC1D10B, NRSN2, HSP90AB1, PERM1, TPD52L2, GJD3, TFCP2, HEXIM1, FAM43B, CCDC74A, SIRT6, RP11-442P12.2, RPS2P55, FCF1P2, RPL5P10, NOB1, CARM1

Transcription factor: FOXD4 (forkhead box D4)
